# negative regulation of CD8-positive, alpha-beta T cell proliferation

Organism: Homo sapiens
Source: Gene Ontology annotations
Aspect: biological process
Evidence codes: IMP mutant phenotype; ISS sequence or structural similarity

Any process that stops, prevents or reduces the frequency, rate or extent of CD8-positive, alpha-beta T cell proliferation.

Genes annotated directly (2):
- SLC4A2 (solute carrier family 4 member 2): involved in, ISS
- VSIR (V-set immunoregulatory receptor): involved in, IMP PMID:24691993

Identifier: GO:2000565
Parent terms: is a negative regulation of alpha-beta T cell proliferation; is a regulation of CD8-positive, alpha-beta T cell proliferation; is a negative regulation of CD8-positive, alpha-beta T cell activation
Regulates: negatively regulates CD8-positive, alpha-beta T cell proliferation
